GO term: trophectodermal cell differentiation
Species: Canis lupus familiaris
Database: Gene Ontology annotations
Description: The process in which a relatively unspecialized cell acquires the specialized features of a trophectoderm cell.
Identifier: GO:0001829
Synonyms: trophectoderm cell differentiation
Parent terms: is a cell differentiation; part of blastocyst formation
Aspect: biological process
Evidence codes: IEA electronic annotation

Genes annotated directly: involved in, IEA (4):
HOPX, CNOT1, CNOT3, HAND1
